regulation of cellular localization
Gallus gallus, Gene Ontology annotations

Any process that modulates the frequency, rate or extent of a process in which a cell, a substance, or a cellular entity is transported to, or maintained in a specific location within or in the membrane of a cell.

Identifier: GO:0060341
Synonyms: regulation of cellular localisation
Parent terms: is a regulation of localization; is a regulation of cellular process
Regulates: regulates cellular localization
Child terms with annotated genes: regulation of calcium ion transport into cytosol (4); regulation of intracellular transport (131); regulation of insulin secretion involved in cellular response to glucose stimulus (19); regulation of protein targeting to membrane (16); regulation of postsynaptic neurotransmitter receptor diffusion trapping (1); regulation of plasma membrane raft polarization (1); regulation of iron ion import across plasma membrane (1); regulation of protein localization to membrane (87); regulation of ribonucleoprotein complex localization (6)
Aspect: biological process
Evidence codes: IBA biological aspect of ancestor

Genes annotated directly (3):
- A0A8V0Y2Y9: involved in, IBA
- KIAA1614 (KIAA1614): involved in, IBA
- PARD6A (par-6 partitioning defective 6 homolog alpha (C. elegans)): involved in, IBA

Further genes annotated to more specific terms (251):
ABCA2, ABCC8, ABI3, ACSL3, ACTN2, ADAM10, ADCY5, ADRA2A, AGR2, AKAP8L, ARF6, ARFIP1, ARHGAP8, ARHGEF16, ARV1, ATP2B4, ATP2C1, ATP9A, B3GAT3, BAG3, BARD1, BCL2L1, BORCS5, BRSK1, BVES,
C2CD2L, C2CD5, CACNA2D1, CACNG4, CAMK1, CAMK2D, CAMK2G, CAV1, CD36, CD81, CDH1, CDH2, CEMIP, CEP131, CEP290, CHMP3, CHP1, CIB1, CLTC, CNST, CPLX1, CPSF6, CRYAA, CRYAB, CSK,
DAB2, DCTN1, DENND10, DLG1, DMTN, DNAJC13, DPP10, DYNC1H1, ECT2, EFNA5, EGFR, EP300, EPHA2, EPHA3, ERBB2, EZR, FAM76B, FERMT1, FYN, FZD9, GAS1, GAS6, GCG, GPC1, GPC2,
GPC3, GPC4, GPC5, GPER1, GPRC6A, GRK2, GSN, HCLS1, HDAC3, HRAS, HYAL2, IFT27, INPP5F, INPP5K, INSIG1, IPO5, ISCU, ITGA3, ITGB1, ITGB1BP1, IWS1, JUP, KCNB1, KCNK16, KHDRBS1,
KIF20B, KIF5B, KLF7, LAMA1, LAMB1, LAMP1, LDLRAP1, LGALS3, LOC101750560, LOC107049991, LOC107050760, LOC107051449, LRP1, LRP4, LRRC15, LRRK2, LYPLA1, LYPLAL1, LZTFL1, MAP2K1, MAP2K2, MAPKAPK3, MDFIC, MESDC2, MFF,
MIEF1, MIEF2, MLC1, MLLT6, MLXIPL, MSN, MUSK, MYBPC3, MYLK2, NBEA, NEDD4, NETO1, NETO2, NF2, NF2L, NR1D1, NRDE2, NSUN2, NUMA1, NUP153, NUP214, NUS1, OAZ1, OAZ2, OGT,
OSGIN1, P2RX4, P2RX7, PARK2, PARK7, PCM1, PCSK9, PDCD10, PDZK1P1, PGRMC1, PICALM, PID1, PIK3R1, PIK3R2, PKDCCA, PKP1, PLK3, PLN, PPP2R5A, PRKCI, PRKD1, PRPF4B, PRR5L, PTPN1, PTPN14,
PTPN22, PTPN23, RAB11A, RAB11FIP3, RAB21, RAB23, RAB7L1, RAC1, RACK1, RAMP3, RAN, RANGAP1, RAPGEF3, RBM22, RDX, RFX6, RHOQ, RINT1, RIOK2, RIPOR1, RNF139, RUFY4, SCP2, SDC4, SETD2,
SFN, SH3TC2, SHISA5, SLC2A2, SORL1, SPTBN1, SQSTM1, SRC, STAC, STK11, STOM, STX11, STX18, STXBP4, TARDBP, TBC1D20, TCTEX1D2, TENM1, TMBIM1, TMED2, TMEM53, TMEM59, TMEM97, TNFAIP6, TPR,
TRAF6, TRIM28, TRPC3, TRPM5, TTC21B, UBR5, UFM1, UHMK1, VAMP4, VIL1, VPS35, VPS4A, VTI1B, WNK1, WNK4, XPO4, YIPF5, YWHAB, YWHAE, ZC3H12A, ZDHHC2, ZDHHC5, ZDHHC7, ZFAND1, ZIC1,
ZPR1
